# GOBP_IMMUNE_RESPONSE_REGULATING_CELL_SURFACE_RECEPTOR_SIGNALING_PATHWAY

Organism: Homo sapiens
Source: MSigDB 2026.2.Hs, GO biological process

immune response-regulating cell surface receptor signaling pathway

Members (392):
ABL1, ACOD1, AKT1, AP3B1, APPL1, APPL2, BAG6, BANK1, BAX, BCAR1, BCL10, BCL2, BLK, BLNK, BMX, BPIFB1, BTK, BTLA, BTN1A1, BTN2A1, BTN2A2, BTN2A3P, BTN3A1, BTN3A2, BTN3A3,
BTNL10P, BTNL2, BTNL3, BTNL8, BTNL9, BTRC, C3, C3AR1, C5AR1, C5AR2, CARD11, CBL, CBLB, CCR7, CD14, CD160, CD19, CD200R1, CD22, CD226, CD24, CD247, CD274, CD276, CD28,
CD300A, CD33, CD36, CD38, CD3D, CD3E, CD3G, CD4, CD40, CD47, CD5, CD72, CD79A, CD79B, CD80, CD81, CD86, CD8A, CD8B, CEACAM1, CHUK, CLEC12B, CLEC2A, CLEC2B, CLEC2D,
CLEC6A, CLEC7A, CMKLR1, COLEC10, COLEC11, CR1, CR2, CREBBP, CSK, CTLA4, CYBA, DAB2IP, DENND1B, DGKZ, DUSP22, DUSP3, ECSIT, EIF2B1, EIF2B2, EIF2B3, EIF2B4, EIF2B5, EP300, ERMAP, EZR,
F2RL1, FCAR, FCER1A, FCER1G, FCER2, FCGR1A, FCGR1BP, FCGR2A, FCGR2B, FCGR2C, FCGR3A, FCGR3B, FCHO1, FCMR, FCN1, FCN2, FCN3, FCRL3, FER, FFAR2, FGL1, FGR, FOXP1, FPR1, FPR2,
FPR3, FYB1, FYB2, FYN, GATA3, GBP1, GCSAM, GCSAML, GP6, GPLD1, GPR32, GPR32P1, GPR33, GPS2, GRB2, HCK, HHLA2, HLA-A, HLA-DPB1, HLA-DQB1, HLA-DRB1, HLA-DRB3, HLA-G, HMGB1, ICOSLG,
IFI35, IFNG, IGHA1, IGHA2, IGHD, IGHE, IGHG1, IGHG2, IGHG3, IGHG4, IGHM, IGKC, IGLC1, IGLC3, IGLC6, IGLC7, IKBKB, IKBKG, INPP5D, IRAK1, IRAK2, IRAK4, IRF3, ITGAM, ITK,
ITPRIPL1, KCNN4, KHDRBS1, KIR2DL1, KIR2DL2, KIR2DL3, KIR2DL4, KIR2DL5A, KIR2DL5B, KIR2DS1, KIR2DS2, KIR2DS3, KIR2DS4, KIR2DS5, KIR3DL1, KIR3DL2, KIR3DL3, KIR3DS1, KIR3DX1, KIT, KLHL6, KLRC1, KLRC2, KLRC3, KLRC4,
KLRD1, LAG3, LAIR1, LAIR2, LAPTM5, LAT, LAT2, LAX1, LBP, LCK, LCP2, LGALS3, LILRA1, LILRA2, LILRA3, LILRA4, LILRA5, LILRA6, LILRB1, LILRB2, LILRB3, LILRB4, LILRB5, LIME1, LIMK1,
LPXN, LTF, LY96, LYN, MALT1, MAP2K4, MAP2K7, MAP3K1, MAP3K7, MAPK10, MAPK8, MAPK9, MASP1, MASP2, MBL2, MEF2C, MFHAS1, MICB, MIR140, MIR146A, MIR149, MIR18A, MIR19A, MIR200B, MIR200C,
MIR20A, MIR210, MIR34A, MIR708, MNDA, MOG, MS4A1, MYD88, MYO1G, NCK1, NCKAP1L, NCR1, NCR3, NECTIN2, NFAM1, NFATC2, NFKB1, NFKBIA, NFKBID, NFKBIZ, NINJ1, NMI, NOS2, NR1D1, NR1H3,
NR4A3, OAS1, PAK1, PAK2, PAK3, PDCD1, PDCD1LG2, PDE4B, PDE4D, PHPT1, PIGR, PIK3AP1, PIK3CA, PIK3CD, PIK3R1, PJA2, PLA2G6, PLCG1, PLCG2, PLD2, PLEKHA1, PLPP4, PLSCR1, PRAM1, PRKCB,
PRKCD, PRKCE, PRKCH, PRKCQ, PRKD2, PRNP, PSG9, PTK2, PTPN11, PTPN2, PTPN22, PTPN6, PTPRC, PTPRJ, PVRIG, RAB11FIP2, RAB29, RAB7B, RAP1A, RBCK1, RC3H1, RC3H2, RELA, RFTN1, RGCC,
RIPK2, RNF31, S100A14, SCIMP, SH2B2, SH2D1A, SIVA1, SKAP1, SLA2, SLC39A6, SOS1, SPG21, SPPL3, SQSTM1, SRC, STAP1, STOML2, SYK, TAOK3, TAX1BP1, TBK1, TEC, TESPA1, THEMIS, THEMIS2,
THY1, TICAM1, TICAM2, TIRAP, TLR1, TLR2, TLR4, TLR5, TLR6, TNFAIP3, TNFRSF14, TNFRSF21, TNIP2, TNIP3, TRAC, TRAF3, TRAF6, TRAT1, TRBC1, TRBC2, TRDC, TREM2, TRGC1, TRGC2, TRIL,
TRIM32, TXK, TYROBP, UBASH3A, UBE2N, UBR2, VAV1, VAV2, VAV3, VTCN1, WDFY1, WNK1, YES1, ZAP70, ZC3H12A, ZNF683, ZNRF1

Exact source: GO:0002768
